Organism: Homo sapiens
Source: TFLink, small- and large-scale evidence (part 1 of 3)

Targets (11134):
ADRM1 PSMC5 PPID AMH FBXO36 SLC30A9 CD300H RND3 ZNHIT6 YWHAH RAD1 SYNGR4 ROCK2 TLCD3A TOR4A CHCT1 KCNB1 C6orf62 PM20D1 ZNF791 MARK2 FTSJ1 ZNF619 TSPAN12 KANSL2
EEF2 MYH7B ATP5MK RXRB NPW NRDC GPR37 AQP5 MYL6 SENP1 SAAL1 MDM4 MIPOL1 ARMH1 ITSN1 SLC35A4 SNAPC4 LIAS ARL15 ZNF483 C1orf174 GRK2 ARL6IP1 DMGDH LYPD3
AMDHD1 AP4B1 TUBA1C TMEM115 TNPO3 B2M GYS1 FHOD1 PRR13 PSMC1 TMED1 TCFL5 ZNF653 DYNC1LI2 CPT1B GALNT11 GINM1 MICU3 GLOD4 KRABD2 HES4 ATP6V1E2 TOMM22 YIPF1 EPHA6
ABHD15 SEMA4G ANXA3 MAGI2 ING5 SPRYD7 PNPO SLC35A3 PRKAA1 ZNF521 CRLS1 NME3 MRPS11 GSPT1 H1-4 CLYBL ZNF576 WDR25 NCEH1 MNAT1 GSTZ1 ACADSB B3GLCT KCNH6 ACOT8
CNN2 CEP95 MPIG6B PRTFDC1 CDK11A IGDCC3 ANKS3 FHIP1B MTFP1 TRPV2 FRAT1 BIVM-ERCC5 CARNMT1 SNRPF SCLY FOXO1 RNASEH2A MADCAM1 BRD2 CCT2 VSTM2L SORD CDKN2A PHF2 SLC35D1
PDCL NPAS2 CMBL MED18 NDUFS4 MGA CDKN2C PLS3 APTX ATP2A3 TAF1C NRBP1 VWA5A PSMG3 DDX54 PHKA2 EML1 CCDC43 SIX5 PAK4 PDE4D PRKDC OSGIN2 IFNAR1 CNST
TMEM109 GDF5 PRSS21 TRIR KMT2D OCEL1 DYNLT4 SPTB AMBRA1 LAS1L KIAA2013 SNRPD2 ALG1 NUP210 FAM20C TRPC1 PUS7 ZGPAT GATD1 STARD7 DNAJC25-GNG10 NCKAP5L MGAT2 SUPT16H TNFSF10
SLC34A1 JAK3 KCNQ2 MTMR2 MRPL33 C6orf120 ERMARD CCNB2 EVA1B SHMT1 ITGB3 FBXO30 SMG8 FZD8 GLRA1 SCARF1 ZNF514 FBXL19 KCNE3 RRP7A DPY30 CDH13 THAP6 TDG TNS3
PDCD11 LMCD1 CSRNP2 VMO1 SLC25A17 EIF2B2 MFN1 UBE2F-SCLY GALNT1 TRMT13 MRPL51 PRKRA FYCO1 SDHAF3 POLG VIL1 XKR9 TFB1M SAP130 GARRE1 TMEM243 CDC20 DDHD2 ZNF286A ZMYM5
HDAC11 ZMAT1 TBC1D4 HSP90AA1 PI4K2B GOLT1B GOLGA3 FBN1 RNF6 SLC10A7 AK2 MFAP3 C19orf38 INSRR TUBB1 EGR1 MINDY1 AUP1 ZCCHC2 PRADC1 MARCHF2 ZNF260 BRD4 RAB32 TTLL9
GLO1 NR4A2 AKT1S1 ITPR1 SRRM3 TGIF2-RAB5IF PCNP LAMP1 HABP4 HSPA5 KMT5A NDC80 HCST IL17RB RBPJL KCTD19 RBM33 RPS27L PICK1 AFAP1L1 IWS1 ZNF354A MAVS POP5 GHDC
RPL18 NOP14 MUL1 GLYCTK NDUFA3 ADISSP TSPAN16 SLC1A3 RCCD1 MAN1C1 HNRNPDL SLC35F6 HECA DRAP1 SLC67A1 GAK MAPK9 NCR3LG1 GOLGA2 MPHOSPH10 TNRC6C CCDC137 CTF1 TCF3 N4BP2
SLC35E3 LAPTM4A HDGF ALKBH2 ZNF14 TBCB H2BC5 CACYBP SFT2D1 FIGN MED16 CNOT1 MIB1 ZMPSTE24 BICDL2 TYW3 PFKFB1 PEPD PRSS36 PRDX2 PRAME LTB4R HAX1 NDUFAF1 HINT3
HAUS4 UQCRQ VAPA DCAF5 FAM163B ERBB3 BNIP1 PHACTR2 TPGS1 IFT81 WDR19 USF1 PITRM1 TRIM45 SLC25A42 EFNB2 YBX2 SRGAP1 THRAP3 XYLB EXOC3L4 TIMM23 TIMM44 TTC34 MST1R
CD2BP2 BET1L MINDY2 FKBP14 MSMP TNFRSF12A HOXD9 BCL6 WASHC3 TRAPPC6B CLDN16 PRR15 SPTBN5 TTPAL SMIM19 MAGOH NMT2 SYNGR3 SLC19A2 SFXN3 TPRA1 NAXD BBS2 TMEM201 MAML1
MRPL47 ZNF547 LMTK3 AAR2 SDHA SIK2 MRPL28 BRD9 TPR IKBKE RPL22 GAS2L1 MYO9B ZNF668 CIAO2B ZSCAN10 EIF2AK3 ARTN UMAD1 ZNF446 TMEM218 TNFSF13 LDAH MYPOP COMMD9
TRIM32 BMS1 UBXN2B SPHK2 SGO2 DNAH12 CTPS2 IQCE TACO1 TSC1 PGS1 PCGF6 FASTKD2 PRRT1 DDX42 TUSC2 SLC9A1 NDUFA1 ATP23 PPP1R3D KANSL1 CARD9 TVP23B POLR2I ATF7-NPFF
ELOF1 TEP1 MNT INSIG2 RNF151 IFNGR1 ETS2 SFTPA2 NDUFB2 SNX5 TBK1 POLD2 GIPC2 SRP54 RTN4 PTMA SMARCC1 SMAD5 CWF19L2 THSD4 LHPP ADAM11 KIF1B PKMYT1 MUC1
PARL TIMM8B PLXNB1 H2AC7 FAM219A SKP1 KYAT1 HPCAL1 PIGW SMIM36 CDC14A RPS28 SPA17 C5orf34 ARMH3 TMX3 ANAPC2 NIFK ATP6V1G2 IGFALS CHURC1-FNTB MCM3 RECQL5 EIF2D MRPL19
CAMK2D AP1G1 WASF2 NFKBIZ MAT1A NCOA5 VSIG10 IRF1 TAFAZZIN TMEM192 PCYT1A BCAS2 KATNAL2 PIKFYVE EHD1 RPL39 RAB30 CXADR MCIDAS DNMT1 PLD1 CDC42BPG RFC1 CLASP1 SOX6
SDCBP2 ZNF160 BPIFB1 ZBTB22 TBX2 VWC2L ARHGAP29 LOC440313 UBIAD1 MANBA UQCC2 DCAF6 ITIH2 CENPI TMC7 RCBTB2 BCL9L TMEM47 RNF44 ABCC1 ST6GALNAC4 SIAH1 CHDH GORASP2 ARL5B
ZNRF2 ABCF2 PSMG1 LIMD2 PITX3 ATG13 IQCN FBXL16 CLTA SOCS4 NFKB1 CHFR EIF3L OIP5 OTUD4 LACTB ANKRD52 MOB3B TOB2 SLC16A1 POLR3A C8A RFWD3 ZNF573 AZU1
METTL26 RNF215 RFK PPP2R1B FBXO28 MAT2A OFD1 LLGL2 MTRF1 PIK3R3 TMEM105 FBLN1 SNRPB2 CPEB3 ZNRF1 NDOR1 KCNAB2 METTL25B ZNF503 RABGGTA ERCC3 C9orf43 SLC51B TTLL13 PPP6C
NAA40 SEC62 DEPDC1 VOPP1 ABAT PCBP3 FKBPL ARID4A GPER1 AIDA GART PKN3 NR4A3 IP6K2 CAMSAP2 TMPRSS9 RNF41 ST8SIA4 CCDC102A ATXN7L3B ADA SANBR LRPAP1 MRFAP1L1 ARG2
NFYB VPS11 BSG AFAP1 RABGGTB TSPAN14 DENND6B AQP6 ENTREP3 SDCBP FAM156A CABLES1 MTA1 NR2F6 LRRC14 IGBP1 NCSTN RFX3 TMBIM1 VPS50 H2BC4 G6PC1 HDDC3 ZNF181 SYBU
PHF12 PDXDC1 SLC60A1 RHOV ATXN7 FZD4 ASB13 SLU7 TRIM8 CRIP2 GLE1 CNPY4 GGNBP2 MAN2A1 TMEM89 PGM2L1 ATP13A1 EIF1AX PDLIM7 C15orf40 KIF5B CD276 NEIL3 DDX19B NCAPD2
CMTM8 RUNX3 ATP2B4 PLCD3 HSPH1 PIGA DPP8 LYSET MPV17L2 USH1C ENAH ACOT1 EEF2K TBC1D16 DNPH1 PLXDC1 MXRA7 SLC25A19 EIF4EBP3 TMEM239 TNRC6A LINC02898 NFKBID NTSR1 HNF4G
CX3CL1 HS1BP3 THAP2 TEPSIN EIF3H FOXK1 KHNYN YTHDC2 LMF2 NABP1 CHRNB1 UPF3A TOMM34 ZNF830 CCL27 ANKRD39 RBM4 DOP1B DIABLO CCNO ABR ANKRD31 ATP6V1B2 ZNF692 TMEM79
HDAC10 WWP1 SAMD13 TMED2 TXNDC16 ZNF621 EPB41L2 KCNAB3 RNASEL TTYH2 MAP3K4 ANKRD13C-DT APOA4 IDUA NUDT12 PRRC1 PYURF SF3B2 DNAAF5 RBM48 INKA1 RAI1 DSTN MAPK7 UNC13B
SF3B5 APC C11orf98 WDR59 ABCF3 CARD10 MZB1 MIS18A PIP4P1 ZSCAN30 TMEM41B SNRPD3 TRIM14 SNRK MIOX SNAP23 DCLRE1B SAP30L TEAD4 C6orf136 GPSM1 CLCN6 MED25 TRPM2 HSPA6
TSPAN19 ANKS1A KLHDC1 EIF4A3 USP19 INPP5A ASGR2 TMCC1 WBP2 CASTOR1 PLGRKT COG7 RPF2 ZNF202 PPP1R16A C3 SEC14L4 RAB27A COX5A HERPUD1 TMEM33 FZD6 CCDC120 AKAP13 RTP3
TLCD4 DEK ZNF688 INO80B PDE7B FZD1 SGO1 ABCC5 GRINA SCLT1 S100P SH3BP1 LRRIQ1 PPDPF EIF3I RPRD1B C2orf42 MGAT5B SLC30A4 ENTR1 UTP4 FUT6 APC2 TEC ACAD9
CELF1 GAA SLC1A4 DLG2 SNUPN LRSAM1 BTF3 SEC22C RAB24 FARP1 PLXNA1 RIOX2 RNF224 IL4I1 TOP6BL IFI27L1 MRM3 SACM1L GATB CGAS STK11IP SMARCA5 WDR24 PTGER1 MAGOHB
RNF7 UXS1 INTS12 STKLD1 STK26 MACF1 PFKL SLC37A2 EFNA3 GTF2A1 PGM3 CCND3 HJV SLC2A4RG NUB1 ARMC1 CFAP96 RPL13A ITPRIPL2 SRSF3 KCTD14 PHYHIPL RALGAPA1 RIDA PDIA5
MRPS10 PARP14 PIM3 BTG2 ARSD TOMM20L RANBP10 UBR3 LMTK1 MTTP VPS72 UBQLN2 HERC4 WDR87 KDELR3 TMEM138 PHF13 CISD2 KNOP1 GMIP ZNF559 TNRC18 C1orf35 XRCC2 DONSON
CAPNS1 GTF2H3 KDM8 PDE4A TTC39B SH3GL2 CFAP410 KLHL12 GFOD1 ITFG2 SEC23A USP34 SERGEF ZNF821 GDPGP1 AHNAK2 POLD1 ZBED5 KCNK15 PIN1 KCTD6 IL17REL PLOD3 APOB HYI
ZNF696 PHOSPHO2 IRAK1BP1 RCC1 SPICE1 ERBB2 NPC1L1 SHLD2 BIN1 CDKL3 COL4A5 TINF2 TBC1D22B SMKR1 RRAS PWWP2A TLN2 RPP14 MYG1 CCPG1 RANGAP1 SNX29 EIF3J AKT3 SPRING
MRPL15 ELOVL7 FOLR3 PLK4 EXT1 MIR1915HG MAP7D1 NHSL1 VRK1 PROSER2 RHOG NHLRC2 PLCXD1 DVL1 TENT5B DNAJB9 CRABP2 TERB2 SNAPC1 PNPLA8 OAT CENPX LRIG1 CHIC2 MAGI1
ANKRA2 SRC HMGCR UBL5 B4GALT1 CTNNAL1 ARAF ZNF460 SETD3 TPRKB UPRT VPS37C KDELR2 HOXB4 CCDC30 COL20A1 OGG1 PACSIN2 SLURP2 MORN3 SBDS CHMP4B TAF4B NBL1 SH2D3A
DRC8 LCK C4orf36 SLC25A33 DKKL1 CATSPERD TRAPPC6A NLRC5 ZNF580 FAT4 PRKX TRIM26 GLB1 MFSD12 PNISR ATXN7L1 URGCP PCK1 MZF1 HDAC6 METAP1 TUBB4B EVPL GADL1 GPC5
SLC44A1 CDK12 IFRD1 BATF2 HNRNPH3 NUDT1 FKBP3 BSCL2 FAM117B KCNN3 TET1 SMARCE1 ZNF787 PYCR1 LAD1 NCDN CEBPZOS PABIR2 IL5RA MED8 MSANTD4 FOXC1 TOX BABAM1 PLPBP
TMEM265 PTPRN CCT4 DUS1L ARIH2 PPP3CB DIP2A ABHD16A LATS2 GRB2 SUN2 PTDSS1 BRD8 SNRPB MROH8 PTPN23 UBR2 KRT5 ABI1 APOOL CEP170B LGALS3 NECAB3 RAB2B SCPEP1
SNX27 FAM120AOS SLC4A1AP GMFB GNPDA1 CCDC12 TRAF7 PRR14 GAPDHS ELP6 ANKRD50 WDR35 UTP6 SLC25A35 MYMK NLK RFESD USP3 SLC17A7 RABIF HRC GDF5-AS1 ASDURF DNAL4 ZNF425
ATP5F1C PSMD13 PLXNA2 ATG4D HMGA1 MSH2 TMEM263 BCAT1 COMMD2 AP5S1 EDEM2 SAMTOR CDYL2 TMEM52 DCPH1 FBXL8 UBE2K TUT4 TAB2 NCBP2 QARS1 RUFY3 CEP20 TMEM106B GRAMD4
PANO1 ZNF81 DNAJC27 RPL13 ZFP91 CD68 RPS27A ADNP2 ARIH2OS CRTC3 ZNF8 PCOLCE SLPI CCDC18 MSMO1 SNRNP200 GDPD5 THAP8 OASL BECN1 CALR POLB MPDU1 DKK1 CTDSPL2
ABLIM3 CLCN7 CIC FGF1 NCOA1 EIF4EBP1 SEMA7A PCDH12 ASF1A EPB41L4A CLSTN1 SMIM1 TRPT1 NDEL1 NEK11 XAB2 RTCB ANKRD44 DECR1 SUMF1 PTCH1 ACTN3 BAHCC1 TSPYL4 ZMYND15
RBM18 AFF1 CAPN7 TRAPPC3 MYD88 CDIPT ATL3 POFUT2 POLA1 MFAP3L DLX4 MYOM3 COL4A6 HSD11B1L PPP2R5A ROBO3 PIK3CA PRKCZ SLFN12 RABL3 ZNF37A OGFOD2 AUNIP CDH15 HAPSTR1
MRPL22 RNF130 RTKN2 GALNT18 KCTD9 NBEA BMF TCEANC2 CSGALNACT2 ADO MMP24OS ARIH1 DLX1 SMARCA2 PALM3 RNF167 MRPS31 RAD51 RALA BAIAP3 SCMH1 BUD13 CPEB1 TMEM234 DIPK1B
SLC25A3 YIPF4 POC1B UQCR10 CPSF6 ZBTB25 USP25 RAB11FIP3 PSMD11 PPP1R15B TIMM10 TFIP11 GMCL1 SEC11A MRPS21 SPTBN4 ZFAND2B SUN5 SMAD4 USP28 LRP12 USP27X MTCL1 EIF2B3 PSMB7
MRPS12 MGAT5 DUSP22 ATXN10 CRKL PPM1H CTCF TMEM147 CHRM1 AGPAT5 USP21 FSIP1 ZC3H12D PGAP4 KCTD3 TEX22 NUPR1 NIPBL GMPPB AVPR2 FAF1 ALDH3A1 CR1L ATP7B IL27RA
TET3 PANK3 CHCHD6 AGPAT2 ZNF394 PSMD1 MAP2K2 OGT KRABD5 CLHC1 SDF2 TAS1R3 SLC38A10 MKRN2 FRMD8 ZWINT CENPA BTBD7 GLT8D2 ZBTB2 NINJ1 MYLIP PCMTD2 PI4KA ANKRD29
GSK3B SPAST BCL7B CHMP1A VEGFB ZNF714 PMEL MED13 FOXO6 URI1 ZMYND19 RIGI CCT5 NTPCR OAZ2 CCDC71L TNFRSF6B RDX CASP6 EPAS1 HSPA1L UROS CRAT NUDT22 SAMD14
EIF4E NAA25 USP24 CIAO1 LDB3 E2F4 ARK2N DAGLA EFTUD2 HMGN2 BCAP31 SPG11 SPMIP8 NLGN2 SLFN13 NOP9 DOP1A MARCHF7 BLMH OTUD3 CHD1 LIN37 PRDX6 SUGCT FUBP1
EBPL LHB CAMLG EGLN3 CHST10 HAUS3 CIAO2A CRYGC METTL8 ABCE1 CDC40 EMC8 WDR45 KDM5A MCFD2 UBALD1 ZNF805 RWDD2B DOCK5 ZNF276 PON2 C1QTNF3 ZNF343 PRKACA CNOT8
WDPCP FANCI PLEKHA4 ORAI3 FOXJ1 API5 GFPT2 C3orf38 KRTAP10-4 FBXO7 PARD6B SRCIN1 RC3H1 ALG3 CYCS SWI5 FCHO2 PPP4R3A RBBP8NL MLX RPP25L CASP9 NANP BRMS1L THAP10
ULK1 INTS7 SH2D7 FAM110C MYO1E HOXA5 ZNF7 PATZ1 LSR SERPINA12 ZNF440 KAT2B KCND1 SLC39A6 CSNK1G3 TOPORS LYSMD3 MBD6 TOGARAM2 MTDH SPATA7 RALBP1 NES SLC46A1 NANOS1
GRK1 MOB3C P2RY8 TOR3A GOLGA4 AKAP8 SMUG1 NAE1 PRPF38B AMN SLC25A45 SRXN1 TSNAX-DISC1 S100A6 GNAT2 EXOC3L1 VMA22 BEST2 TMBIM4 CELSR3 PNRC2 KCNC4 RTCA ABLIM2 HSF2BP
DNAJC5 DHX30 BBS1 TM7SF3 LRRC57 PRAF2 EGFR CFAP99 MGMT GBX2 AP3S2 MYO9A CSNK2B MAFA ATP6V0B FAM43A GSDME NAA16 ZNF623 TRIM54 PRRG2 RAB11B KIF21A F11 DOK2
GID8 TCEAL9 CUL7 PDLIM1 TRUB2 RPL36A PPP1R35 SLC1A1 CC2D2B TTC31 SLC37A3 DHDH YWHAQ ZNF277 SMAD7 WBP4 RABEP2 ACOX1 ZDHHC16 CSRNP1 TNFAIP1 RPUSD4 ATP6V0A1 ALDH6A1 SNX14
GUK1 SLC25A34 LEPROTL1 FGF18 RPS6KA5 PLCG1 KAT14 KIAA1191 GPRIN2 UBE2J2 SLC7A2 EPPK1 ASGR1 ATP6V1C1 GAS2 BFSP1 RAB42 NDUFB1 TMEM140 NRG4 PDZD9 C20orf204 CDKL5 TTC9 CD99
TGIF2 AIFM3 NUDT18 GAN HSD17B10 MYC NR0B2 L3HYPDH PTGER4 ODR4 CNTD1 ERI1 FAM174B PRRC2B CPEB2 PAXBP1 TCTN2 KBTBD7 RARS1 CNOT10 UBL7 OPHN1 SEM1 COXFA4L2 WARS1
ABCA4 TM4SF5 KALRN GRK4 SLC39A1 NENF TCTN1 ZNF136 DGKA KCTD16 RCAN1 CASTOR3P PATJ NUP62 PLAGL2 SRSF6 DHX36 ZNF205 CHMP4A NKAIN1 TUBB6 SEC16A GNAI1 ABCG1 ADAP2
CD302 RPGR RARRES2 CENPN GPN2 ZNF451 NCOR2 IQCB1 HEBP2 ACP2 CENPW TRIP11 FKBP15 LRPPRC PCMTD1 SQSTM1 FAM228B COPS7A KRT8 KLHL36 NUP93 SLC12A5 REST STIL POLR1A
DUSP2 PKP4 EXOC8 DDX31 FOXF1 SLC12A3 NUFIP1 ATP5F1B GMPS STAB1 SDHC LRRC56 CENPBD1P PIGZ MIEF2 SLC20A1 VEPH1 HECTD3 LSM2 CRTC1 CDC42EP1 RRN3 FHL1 TJP3 UBE2V1
KIF14 S100A7P3 ATXN2L SNRPE OPLAH DCLRE1C CIDEB YLPM1 IFI35 GALK1 ZNF169 MAP4K3 CSTF2 RFNG MEAK7 GABPA KRT86 SCAF8 BRIX1 ZNF585A BRSK2 ANKUB1 INPP5E MEX3A SCARA3
CENATAC CLPP SLC45A3 CTBP2 IRF3 SOD1 GPBP1 DNAAF1 PPP2R5C INPP5F SPACA5 PPP1R14B VEGFA POLM WNT9A KMT2C RREB1 ITGA2B TTYH3 SGSM3 NIPAL1 ENTPD2 WFS1 NOB1 SPC24
VPS26A MRPS26 PECR RBM6 LOC102723971 CYP2R1 SLC25A36 DCAKD C1orf210 MOK MARCHF9 CPPED1 NKX3-2 FBXL9P MANBAL METTL9 ATP5IF1 IFT22 ITGB5 ITPKC SNX4 SP4 ZC2HC1A NT5DC3 ERGIC3
NUDT4B PSMB10 JAGN1 ARID1A NTHL1 CGGBP1 UFD1 RHOF CHAC1 PREP LRIG3 PCNX4 TECPR1 EIF4A1 HOMER1 PLA2G3 TUBA1A EIF2S1 GCH1 MS4A10 RPS6KB2 TEX30 LAT2 NPRL3 CCDC28A-AS1
UBTF ATP13A2 RPL21 TOP1 RBM17 MAP3K21 YTHDF2 RPUSD1 C2orf76 ZNF17 ORC2 ZNF185 TOB1 MGAT4A ADAT1 KLF3 FBXO43 OGDH SLC75A1 PKIG SLC67A2 MRTO4 SNRPA MRPL3 RPS16
IDH1 MDN1 AP2M1 MID1IP1 KLHL2 CNOT2 NDST1 DZIP3 TMED7 DIRAS1 ZDHHC13 LMNTD1 PARP9 EVI5L BRME1 B3GNT5 PPCDC SEC61A2 ROPN1L ZFP1 HPS6 KIFC1 PSMA2 ATP2B1 PSMA3
GPS2 UTRN PAEP CDKAL1 PTGS2 DUSP5 GADD45A WBP1L TEAD2 MAP3K1 ZNF687 IFT25 TIMM13 NUDT5 KDM3B JARID2 ZSWIM7 NDUFAB1 CCT8 NEURL3 CDKN1B USP1 CEP152 PTPRB ZNF697
C1GALT1C1L TANC1 ADGRG3 RALGAPA2 BTF3L4 CCNJL GPR39 CNKSR3 IQCC CSAD PRPF3 UBE2D2 UTP23 HERC5 CANT1 ISG20 PYROXD2 BRD3OS BMP2 MRPL39 SLAIN2 AP3S1 DPH1 BLZF1 PAWR
ARL8B NUDCD3 TUBB3 ARL13B MDH1 DDX28 CLDND2 TIGD1 ZNF70 SLC6A9 TMEM268 AP4M1 ERV3-1 PERP NCOA6 P2RX4 IL10RB DARS2 RRAS2 ARPC5L EIF5 NOP10 BLOC1S5 HIPK1 PLLP
SPOCK1 KLHDC8B GABPB2 LDLRAD3 SPOUT1 ZNF512 SH3D19 TPX2 SERPINB8 APOM SLC25A1 VPS13C MAN2A2 GET3 KLRG1 DCUN1D3 BCKDHB SACK1B IL20RA POLR2E CDC42 PSMC4 USF3 GJB3 CS
SLC5A3 METTL27 SHD GLRX5 ZC3HAV1 TSPO HGS ZNF517 PLEKHB2 FBXL2 TRAF3 FFAR4 EHD2 ST3GAL4 SFT2D3 BBC3 VAT1 TIGD4 PSMG2 CFAP52 SFI1 PLAAT4 NELFB NDUFS2 EHMT1
GRIPAP1 SAMD10 ANAPC4 DYNLT2B LDHD TESK2 GBF1 WNK4 ERCC5 OSBPL3 POLI ZNF549 RAI14 XPO1 ZNF324B LRP5 MED19 UBA6 SCRN2 BAG5 SLC25A37 VPS35L NEURL2 SUCLA2 PATL1
HSD17B11 CYB5R5 RBAK RPL12 GCDH IRAK2 POLR1C ZDHHC7 TBC1D9B ILKAP ZC3H7A SNX24 SIRT3 FOSL2 PLEKHM3 PHF20 FAM222A RPS10 SPPL2A DRC10 GRM1 FSTL3 CACUL1 CNN3 TMEM120A
ARHGAP31 NANS FKBP7 ERLIN2 GARS1 LONP1 CCDC93 ECPAS PTGDS AOX1 RBM10 RNF2 ARL6IP6 FADS3 TAX1BP3 ATPAF2 COX19 ZFTA COQ8B ARMC8 DYNC1H1 VWA1 ANKHD1-EIF4EBP3 TADA3 TCF7L2
KIFAP3 CENPO C4BPB MTG1 FAM193B ACTR5 MMS19 TMT1B HES3 PARK7 SGMS1 SLC50A1 FEM1B COPS3 ORMDL3 MZT2B SETD6 MCM8 ACTR3 ARCN1 MCMDC2 DTL RAPH1 CNOT7 SLC6A3
TPCN2 UCHL5 HSPA13 ZNF438 FOXL2 SLC34A3 IGF2BP2 ZNF627 C11orf24 TM9SF1 BMP6 ZBTB8A GYG1 PTRHD1 MRPL32 CACNG4 FGL1 CCP110 CES2 SRP68 PRRT2 ANKRD40 ZWILCH RGMA MAX
TMEM120B ZNF500 ACBD3 CDV3 SERF2 PRKD3 SLC22A23 CCDC110 GTF3A AHNAK PLXND1 BTBD1 CASD1 SYPL1 NUDT14 RPS18 BZW2 HS3ST3B1 CLIC3 NRDE2 SLC2A1 SNX33 PPP2R2A MAD2L2 C16orf46
SPRY2 TBC1D24 SPOCD1 POFUT3 NCAPD3 RPL10A DEDD2 MVD SLC61A1 ARFGAP2 HOXC11 CCS LCA5L ACTR1A BTBD3 TRIAP1 ULK4 POP7 RAD51C GRIN2C ZKSCAN4 MED9 INSIG1 ABHD3 TPT1
PODXL CREM SLC30A7 DPP4 LYAR MBLAC1 RAB4A ETV3 FBXO34 NDUFA6 GGH KANK4 SAT1 PHB2 CCDC124 C12orf60 RFX2 NDUFV2 SRSF7 ADAMTS1 NUP160 FYB2 APOBEC3A ZBP1 PLEKHA5
MTHFD2 ABCB8 CCDC22 GTPBP3 COL13A1 C9orf72 ERICH6 CASK RMP64 MTX2 RRP15 PGD EXOG SYCP2 ITPR2 ID2 OSBPL1A ZFR GTF3C3 TARS3 SAFB FIG4 C1GALT1C1 PTPN6 EGR3
TMEM232 CAT NUFIP2 DYNC1I2 SPTY2D1 ZFPL1 FLOT1 RPL27 CMC4 VARS1 DDB2 HOGA1 CAPZA2 CABLES2 CFAP20 WDR12 KLF6 AHDC1 GINS3 GMEB1 UQCR11 EXOSC3 HEATR5B TAOK3 LCN8
SAMD8 S1PR1 OLFML2B LMAN2L SNX8 NKIRAS1 TAF12 MFSD6 MAFG BPIFB6 WFDC3 TRIOBP USP16 GAS2L3 RHBDD3 OPA1 PDIA3 SUV39H2 BHMT DVL2 EEF1AKMT4 E2F8 GFRA2 RGL2 PSMB5
NALCN CYB5A TICAM1 EMP2 OXLD1 PCCB NDUFAF6 MAPK1IP1L CUX1 PSD CLU NPAT UBE3C MESP1 RNF13 ERGIC1 DNPEP IFT70A PLRG1 DPH2 PEX12 FOXP2 STRN THAP5 CDCA3
ACY1 TRAIP DOLPP1 TTC27 PDCD2 BOD1L1 AKT1 ZNF646 RESF1 RBM12 DUT RAD9A MRPL21 SIAH2 PSMA5 REPS2 ILF3 SAMM50 LSM5 SGSM2 FITM1 ZEB2 CLK3 FN3KRP DEPDC4
TOP2A PDXP ZFX MLH1 PTP4A1 NIPA2 DECR2 EEF1B2 NDUFS8 TAP2 MAD2L1BP NFKBIB STXBP2 KLHL18 UBC S1PR4 DHRS12 RSPH3 ATG9A ATXN1 NME6 CDC42BPA NLE1 CDK5RAP1 FNBP1L
ZBTB7B OSBPL9 SLC9A3 SH3BP5 MRPL57 SMARCD2 KLHL22 CDC73 TNFRSF10D HROB LMTK2 CLASP2 LRG1 ASMTL SLK ELAVL3 NBEAL1 UROD RRP9 KLHDC4 WDFY2 RBM3 PPP3R1 HUWE1 GCHFR
RPLP1 DCTN5 ASB6 HIGD1A COQ6 UTP11 TMEM164 IL11 AZIN2 C16orf86 PWWP3A HOXA6 STXBP4 DSN1 HOXC13 GNB5 GPAA1 XRCC4 MMACHC AGO2 CACNA1A IDE ACO2 R3HCC1L DUSP4
PDIA6 MYH10 WNT7B GINS1 SLC35B3 TMOD1 TTC4 EPOP NSUN2 KAT7 WNT2B SLC25A44 SPAG5 CLDN19 FTCDNL1 INTS6 ARPC1A CBX2 ZNF77 CSMD3 CENPV MIP STXBP6 MBD3L1 VMAC
NHLRC4 CASP10 CLINT1 HACD2 MX1 CEP83 EEF1E1 P4HTM KIFBP CHPF HECW1 PRR15L KATNIP LARP1 GRIFIN TRIP12 GNRH2 PPIF BMPR2 EVL POLG2 FIZ1 DYNC2H1 USP4 AP1AR
ZNF142 ITGA6 COX11 FNDC4 FOXN2 TCTA FGFRL1 EFR3A ATAD5 DSTYK TDRKH PARP6 SMC1A ASL ASXL1 GRTP1 RELA NOP16 GLI1 ALAS1 MTCH2 ZSCAN26 ZNF441 EXOC1 EDRF1
LIPA ANKRD63 NPLOC4 WDTC1 DPM3 ANKRD2 CBARP PRKCI XKR8 CHRNA9 VPS13A MAF1 CRTC2 DLG5 SNX15 RAD54L CPD BCKDHA UBE2L6 CHMP2A SMYD5 ZNF550 PEX39 EPM2AIP1 KPNA7
DDX24 ATAD3B CRIPAK HMGB2 MOB1B BHLHE41 MFSD1 FZD3 HNRNPUL1 ANAPC7 VPS26C CLP1 STIM2 NT5C3A YTHDC1 HEXD PAN2 GTPBP8 ADAM15 CXorf58 EDN2 SLC68A1 DLX3 OXR1 RNF217
CDK5RAP3 UBE2D3 TMEM165 PDK2 FUT1 ATP6V1A MDM2 HDAC1 MED26 GATAD2B CCDC92 CYP20A1 ERP44 BCL9 ADRA2B ACVR1B TEX38 TASOR2 NOL4L SF3A1 ABITRAM CFDP1 TGOLN2 UBB KCNH5
SHBG SF3B1 HOMEZ SNU13 BORCS7 BAD ZDHHC12 SEC24A YWHAG WARS2 C19orf33 NUBPL NFATC1 DCDC2B LUC7L ICE2 AHSA2P SOCS5 PRDX5 SLC35A2 TMEM255B ZNF2 DLG1 IRF2BP1 NAGPA
ART4 ISOC2 GFM1 MYZAP CEP295 MCMBP AGAP3 LPAR2 VPS9D1 HSF1 PPIA MCRIP2 RAP2A PTBP1 CARS1 PIP5KL1 PIM2 ZFYVE9 PEX16 TSPAN8 DUSP13B ZFYVE16 GATA1 MIER3 TCF7
PUSL1 RPP25 ADAM9 LRRC8A GTF2IRD1 LGALS3BP PREX1 ARHGEF3 SUV39H1 RSF1 RPL41 ZC3H13 NEIL2 ZNF556 SMC5 SNAI3 CRB2 APOA2 CACHD1 RPS2 MTF2 DCTN6 AVEN GFI1B CIB3
SKIDA1 KIF26B LYPD1 PSMD6 AFF4 EXOC7 ZFP2 XPNPEP1 BDNF PDCD7 KRABD3 HDAC4 ANLN ZKSCAN3 CEP131 TBX3 IL6 FGFR1OP2 SPMIP1 MYO1H RASD2 UBE4B ALCAM MRPS33 ABHD4
MAPRE2 SLC25A21 HIVEP1 RNASE8 PTTG1IP ESRP2 GDF9 PLXNB3 MOCS2 VPS13D FMC1 PTBP3 WWC3 SCAMP3 SLC25A30 ISY1 CCSER2 TTC9C FMO5 ING2 CRELD2 MRPS18C CARMIL2 LYPLA2 TUBG2
SHISAL1 ARHGEF40 ASH2L SOD2 ATF6 HYOU1 VASP BACE1 IMPACT CSTPP1 STARD9 PAFAH2 MRPS35 HAGHL NKAP CCNL2 BRSK1 FLYWCH1 CP IL1RAP EPS8L2 ASCC3 CAMTA2 MT1F LRCH4
CYB5R3 SLCO4A1 SRPK1 PALM OTULIN ARPIN-AP3S2 COIL APOO RNF31 DYRK3 RBL1 RPL7A ITGB3BP EIF2S3 ARFRP1 RPL19 INHBE NR4A1 PHF8 MTLN ANPEP MICAL3 RLIG1 S100A9 CEP85
TGFB1 HHAT CD74 POLR2L FANCD2 PACSIN3 DDX10 GPI FCHSD2 RPAP2 TRAF6 ANAPC11 TOMM6 TMEM8B HAAO PAK6 RGS5 FBXO21 DENND10 ATRX RPRD1A TADA1 JUP RAP2B NAPG
NDFIP1 GOLM2 PKDCC KRIT1 MTCL2 CSNK1A1 THRB TMF1 SPIB OTUD7B LONRF1 SYNJ1 TMEM62 QTRT1 COXFA4 ARL5A GLP2R TMED6 PDE4C C1orf56 C2CD2L ZNF564 HIBADH PSME2 JADE3
MEGF6 VEZF1 ANKRD36 KLF7 FARP2 ZNF324 CLTC HEBP1 NAA60 FBL STAT5A WDR1 EDIL3 OSBPL8 TMEM184B ANGEL2 KPNA5 NCAPH FOXL1 HPS3 ICE1 AHSA1 PDZD2 PHF11 TEAD1
FBXO46 TMEM98 HESX1 FNDC3A ESPNL ABCA7 AFG3L2 USP9X EIF5B POGK GSDMD CFAP97D1 POLN TMEM68 ERMAP UBA52 AUH ATP7A ZNF827 AGL MCL1 C2orf68 HDAC2 UBE2I NHP2
PLK3 FBXO4 CAPG CCND1 GPR153 ELAC1 RTL10 SSBP4 KLB TAF7 LOXL4 CHCHD5 ABCA1 ZNF557 PRPH2 TENT2 FBXW5 RHBDF2 PDZD8 RINT1 SPCS2 RHOC FBXO47 BLTP3A RPL35A
ENKD1 PTTG1 COMMD8 CHMP5 TPRG1L SPRED2 THBD ZHX2 MRPL17 PNN TRIM25 DZANK1 CDC37L1 ZC3H3 NIF3L1 SMIM15 SYF2 ELK1 TARDBP NOP2 DDO PLEKHA2 ERP29 CCNT1 MYBBP1A
NSD3 CAMK1 ESF1 THOC1 ID3 NAXE PALS1 UCN MRPL9 ZKSCAN2 PPIC RPS17 MRPL11 LZTS3 NARS1 PBX3 FTH1 SDK2 ETV5 EPS8L1 ADGRE3 MVB12A OPRL1 INTS2 TNIK
DDX47 ZBED11 FRS2 SAMD15 NR1D2 TMEM123 ZNF561 DOCK4 WEE1 NSMAF ZC3H6 CRIM1 CLDN23 STK17B SETX H2AJ QRICH1 TACC3 CCN1 NGFR RFLNA BRCA1 RTTN CXXC5 ZFP36
RPS15A S100A3 TRAK1 NPR3 TMEM44 C1orf167 ISYNA1 ZNF529 C8orf44 PODNL1 MRGBP CATSPERG CHD2 ZFP36L2 BAG3 G3BP2 CCN2 ZBED4 RPP40 ZNF891 COG1 GPS1 IL22RA1 BCKDK STRADA
MORN1 XK F10 CEBPZ PRKAG2 INSM2 AURKA SECISBP2L TAL1 EIPR1 EXOSC8 ABT1 FAM151B NDUFB5 BAG4 GNS ACOT2 CHURC1 BRD10 ATP5ME POU2F1 SLC9A5 GPAM PLA2G4B CDC42SE1
STX12 TDRD7 SHPRH RPUSD3 RCOR2 AXL EPC2 HEXIM1 MAP3K11 ATAD3A PPP1R12B MYEOV COQ2 USP10 PSENEN HK1 DDX27 UBXN6 DNAJC19 ZSCAN22 CCDC9B KDM7A PAGR1 TSR2 TOGARAM1
WDR91 DHTKD1 TXNIP REEP5 KHDRBS3 CAPN15 CFAP298 TRPC7 NET1 IDI1 ZNF239 RAD18 ELL ST3GAL1 PAQR9 TSHR POLK SLCO3A1 PTBP2 NATD1 NACC2 SNX11 PIPOX MSX1 TSHZ1
PLK5 RIBC1 TIMM17A EHMT2 AP4E1 MISP ZNF584 BBOF1 LMO7 RPL3L TNFRSF21 LAGE3 PDZD7 SERINC4 DEFB1 HBP1 CD274 FAR1 LRRC71 ELANE MCOLN1 PCSK7 SSU72 MCF2L ZFAND3
PTPRH ZNF670 PIGQ SYN1 COX8A STEAP1 APEX1 LGR4 NCBP3 GTF3C4 TOMM70 TFDP2 AP2A1 RAD51AP1 GPCPD1 UNC50 CD8A LRBA ESR2 HOXA7 USP39 HSD17B8 C5orf47 PPP1R3B ZBTB49
CAVIN1 ZNF544 AKR1B15 DOLK VPS28 NID1 MIX23 DDX39B MCCC2 CASP3 ANXA7 VWDE DSCC1 SPTSSA BOK LRRC40 ADH5 SAA4 TRIM2 USP45 ZNF695 TMEM169 METAP1D CDC42EP4 HOXD10
GLMP TPCN1 TNFRSF10B CYTH2 PLXNB2 RPS8 COL7A1 LRR1 INF2 ERH IFT52 EXO5 TMEM63B NDUFA7 SLC66A2 SHFL ARFGAP1 FLCN P3H4 DPY19L1 PNKP CUEDC1 LCN2 ZNF552 CHKB-CPT1B
MICAL1 HELB S100A12 ANGPTL8 SKA3 BCLAF1 MRPL40 PLCB3 TEFM KPNA3 ZNF83 LIN54 ISG15 CHST3 MKS1 MARF1 PABPC4 GLOD5 RGS12 TACR1 SCUBE2 SURF4 NEU1 SMC2 SELPLG
HAT1 TIPRL SMYD3 CLPTM1L MAP6D1 CATSPERQ CEMIP2 SYPL2 TIA1 SHB TMED10 TESK1 CREG2 LXN PHAF1 TMEM175 TNNC2 INPPL1 RETSAT ZNF865 MYMX SHARPIN ANKHD1 SUGP2 PIGF
CNEP1R1 KIF2C HHATL UQCC1 IFI6 MAPK11 JMJD4 CT62 ARPIN NR1I3 PIBF1 MEA1 REXO2 DIP2C EFNA5 AP3M2 EPN1 ALKBH5 COPS8 CD248 DYNLT1 CEP170 CHMP2B SUPV3L1 P2RX1
TRIM69 WASF3 EMC7 AK6 NEMP1 LIN28A THAP4 CAPZA1 NXNL2 SNAI2 EMP1 GSTA4 LY6D HSP90B1 SCFD1 MKRN1 ZNF333 LMNB1 CSTF1 TPH2 ST20 PINK1 CTNNA1 SNAPIN ARHGAP17
ZBED8 TMEM238 ELL2 USE1 CTNNBIP1 TPMT H2AC12 NDUFV1 CWC27 ARSA RSU1 TMEM237 CLMP RHBDF1 TBC1D12 MFF TCIM DHX15 RASA1 SKIC2 ZNF823 SPTLC1 ATP8A1 KAT2A PAN3
ZNF839 IRX5 MYNN GSDMA FAM149B1 LEO1 TMEM256 GIPC1 HTR5A EIF4H VGF ZNF655 ZNF511 PGAP2 SLC43A2 TBC1D14 ASF1B SEPTIN10 LDB1 ZNF625-ZNF20 PRELID3A INMT DBNDD2 RBMXL1 ASB3
UBAC2 MTMR1 PGM2 AP5M1 CXorf38 YTHDF3 GLA PARPBP MDP1 DDX41 TGFBRAP1 ANKLE2 MDK NELFCD PPP2R3A GPX1 TRAF5 DNM1 FOSB PTPN4 ATP6AP2 CPLX3 BICD1 PROB1 FAM161A
SH3KBP1 EWSR1 ATOSB HUS1 BMI1 C1RL C1QTNF12 PSMC6 CCL28 LTBP2 PPP2R1A NACC1 TMEM221 CNOT11 DNMT3B TMEM41A SLIRP-OT1 DCAF4 HSD3B7 RAG1 IPO9 PTGR3 HSCB ETF1 P4HA1
FARSB SGCE YIPF2 FCGRT SLC25A29 CRBN TMX4 RAB31 LRP2BP INTS13 DRC7 SIRT5 SYT7 RNF5 LSM10 COA3 CYBC1 HTRA1 TMEM43 RPL23 DEAF1 MVK F5 DISC1 OCIAD1
CEACAM5 NSMCE1 RTKN RALY LIMK2 UNC13D GRHPR PDGFC UBE2L3 MTERF3 UBFD1 THEM4 FAM50A DLEU1 TRAPPC12 PAAT SCNN1A AQP10 JPT2 UCHL3 TICRR ZNF512B ZBED3 DCAF13 MAP3K8
TUBGCP5 FOXD3 ECM1 PROX1 ANXA6 B9D1 TMEM11 IL27 RNF227 S100A16 PIGU ADRB1 RAET1E NUP37 MAP3K7 TCF19 PIAS4 NNT NEURL4 PDLIM5 SMURF1 MAP4 RFXAP ACP1 TCF12
MSRB3 SULT6B1 KLF16 LTO1 KLHL32 SMIM8 UPF3B FBXW2 MED17 C1D ZNF362 SMU1 DCUN1D2 KIN PRR7 C18orf54 NECAP2 H3C1 UBN2 SELENOS KICS2 NUCKS1 EMC9 FCSK ZNF594
ANKRD9 EDEM3 ZNF385A ODAD4 CSF3 SDC1 GRAMD2A CHST14 LCMT1 PSEN2 DMD ZYX TBC1D2B DNTTIP1 TSEN2 POLRMT MON1B B4GALT5 STARD5 CCL26 TMEM208 KIFC2 ELP5 DEMA1 CERT1
RHEB FBXO41 ZC3H11A ABI2 PET100 EIF3D ANKAR RPL29 LHX3 SIX2 HJURP SLC45A4 NAA35 ACSF3 AMDHD2 AFG2B UBQLN1 TMEM129 BRAF ZCCHC24 NTSR2 TUT7 PDCD10 BCL11B EPHB4
CAMK2N1 ZNF212 RIPOR1 TGFBR3 RBM45 RAD23B ELMOD2 LOC645967 TSC22D2 GCNA CYRIB FOXL2NB UAP1L1 DNAH2 ATP6V0E1 BANF1 ATAD2B MEIS2 TRIB3 MAPKAP1 SEC24B BCAR3 LRRC8E LONP2 DIPK1A
MAP4K4 NUP88 DNMT3L FUS COQ10A PET117 NARS2 ZNF615 KCNK12 FHIP2A IFRD2 HES1 PTRH1 CEP44 TRIT1 WDR20 ZNF487 OBSCN-AS1 WASF1 VTCN1 CWC22 SERINC5 ZBTB33 YEATS2 NUDT9
SLC27A4 SELENOW ITIH4 CFD HSD17B12 AKAP7 UBASH3B CA11 CDIP1 MT1E UBOX5 PRICKLE4 CIMAP1B LRRIQ3 LRRC45 ASS1 PCNX1 FAM227A TLE5 DLL1 ID1 EPHB3 FBXW4 AKR1D1 SDK1
NADK2 CCDC71 KLHL24 ZC3H14 SEMA3C BRCA2 H2BC26 RPRM RAPGEFL1 HNRNPD TMSB10 SLC12A2 ANO8 SH2B3 PRH1 DPH5 CNOT9 TECPR2 RHBG CCNE1 ACOT11 IP6K1 ACTR1B KREMEN2 NUP155
HMBOX1 SUFU PHKA1 ANKRD13A CKLF-CMTM1 ADORA1 OST4 PARN CBX7 DTWD1 RPL18A DAND5 SERPINA5 MCM4 ATR ERI3 SERPINA3 EIF4A2 EEIG1 DIXDC1 PRP4K VANGL1 CDADC1 ZSWIM9 CCDC186
ACCS CNFN HTT SBNO1 NDUFS1 FOXH1 CRACD WDR4 KDM4B DPH6 SF3A2 YOD1 TSNAXIP1 GLIPR1L2 C2CD4B TXNL4A KLHL5 PCIF1 SMO ATL2 WDR81 PPM1M LTV1 HEXIM2 TBCD
NHLRC3 NCAPG2 HOXC12 BAZ1B SUMO3 MCRIP1 CD52 SERINC1 WWP2 PDCD4 INIP ITM2B UST SRCAP ATG4C ZNF566 SCN4A IL15RA PTMS HYAL2 FNDC8 CDK16 CILK1 EPX ZRANB2
S1PR3 NOC3L SWT1 WDR27 PHB1 SGSM1 WNT9B CSNK1G2 ASB1 NUP188 MIS12 ADGRF3 HSBP1 CHMP1B NUDT2 NOSIP TMEM132A TERF2 FDFT1 ODF2L PCLAF HNRNPUL2 DDHD1 ERCC1 COX14
C12orf43 RNF19B TMEM87A BCAS4 ZNF354B HPS5 VAMP4 BTN3A2 DMXL1 PEX26 NPHP4 MAPKAPK2 ZFP37 NAP1L4 ATPSCKMT MACIR ZNF625 ZSCAN25 FDX2 IL17D SOS2 RPS6 UPP2 NKAIN4 RBBP5
AP5Z1 AXIN2 IKBIP VBP1 GNPAT ZNF749 SLC22A3 ZNF707 PRKAB2 SLC22A8 SLC25A14 IL12RB1 TRPM4 CTTN ZNF281 TMEM258 FIS1 LOXL1 H2BC21 CTSZ ELOVL2 OPN4 KDM4D GCSH TMEM248
ZNF554 LRP11 NT5C2 DRC3 ZBTB32 AADACL3 SCD RRP36 CHD6 MRPS18A DHX34 PCGF2 COX20 IL17RA CC2D1A ARB2A TMEM39B MON2 AKAP8L ZNF764 PRCC SEL1L2 SLC30A1 HP BHLHE40
NEBL MDH1B PHLDB1 PCSK9 AFG2A TTK DUSP10 CADPS2 DOCK1 RTL8C TRAPPC2 CNBD2 NICOL1 ELF2 CKAP5 CDK5R1 INCA1 FRAS1 MT2A TRIM7 KLK3 ADHFE1 SMARCAD1 DHRS11 SPATA12
ALDH2 NOCT SERPIND1 ACVRL1 RPL36 SOAT2 INPP5K DPF2 KIF18B PIP4P2 TPI1 ACACB MTHFS QSER1 TGFBR3L MAP3K5 SEC61B BAK1 SLC9B2 KATNAL1 SMURF2 ILF2 GABARAPL1 C5 TBCEL
IBA57 PIDD1 LOX RSPRY1 SULT1A2 SRI LAMTOR2 TLX3 SPACA6 IGFL4 REXO5 BTBD10 ATF2 PRRG1 KIF11 MAST3 CCDC91 CCM2 UBXN4 ZNF26 C14orf119 INTS11 PFN4 RAB1A POMP
ERFE TRIM28 DNAJC25 UBA1 DNAJC6 KCNK5 MAPK8 PIH1D2 RC3H2 PPP2R5E PHF3 IFT88 SCYL2 NSMCE2 TMTC3 NEDD8 LCN12 MMRN2 STOX1 SLC4A7 MLKL ZNF511-PRAP1 ECHS1 TMEM131L INTS3

Transcription factor: SMARCB1 (SWI/SNF related BAF chromatin remodeling complex subunit B1)
